# cephalexin

Organism: Homo sapiens
Source: DSigDB
Evidence: PubChem bioassay activity

Targets (1):
- EHMT2 (euchromatic histone lysine methyltransferase 2): Potency 3.9811 uM
